Congenital bile acid synthesis defect type 2 ORPHA:79303
Homo sapiens, Enrichr library Orphanet Augmented 2021

Set type: genes associated with a disease
Resource: http://www.orphadata.org/

Genes (101):
- A1BG (alpha-1-B glycoprotein)
- ABCG5 (ATP binding cassette subfamily G member 5)
- ABCG8 (ATP binding cassette subfamily G member 8)
- ACOT12 (acyl-CoA thioesterase 12)
- ACSM2B (acyl-CoA synthetase medium chain family member 2B)
- ADH4 (alcohol dehydrogenase 4 (class II), pi polypeptide)
- AFM (afamin)
- AGXT (alanine--glyoxylate aminotransferase)
- AGXT2 (alanine--glyoxylate aminotransferase 2)
- AHSG (alpha 2-HS glycoprotein)
- AKR1C4 (aldo-keto reductase family 1 member C4)
- AKR1D1 (aldo-keto reductase family 1 member D1)
- ALB (albumin)
- AMBP (alpha-1-microglobulin/bikunin precursor)
- APCS (amyloid P component, serum)
- APOA2 (apolipoprotein A2)
- APOA5 (apolipoprotein A5)
- APOC1P1 (apolipoprotein C1 pseudogene 1)
- APOC3 (apolipoprotein C3)
- APOC4 (apolipoprotein C4)
- APOF (apolipoprotein F)
- APOH (apolipoprotein H)
- ASGR1 (asialoglycoprotein receptor 1)
- BAAT (bile acid-CoA:amino acid N-acyltransferase)
- BHMT (betaine--homocysteine S-methyltransferase)
- C3P1 (complement 3 precursor pseudogene)
- C8A (complement C8 alpha chain)
- C8B (complement C8 beta chain)
- C9 (complement C9)
- CCL16 (C-C motif chemokine ligand 16)
- CCND2P1 (cyclin D2 pseudogene 1)
- CFHR1 (complement factor H related 1)
- CFHR2 (complement factor H related 2)
- CFHR4 (complement factor H related 4)
- CFHR5 (complement factor H related 5)
- CPB2 (carboxypeptidase B2)
- CPN1 (carboxypeptidase N subunit 1)
- CPN2 (carboxypeptidase N subunit 2)
- CRP (C-reactive protein)
- CYP1A2 (cytochrome P450 family 1 subfamily A member 2)
- CYP3A43 (cytochrome P450 family 3 subfamily A member 43)
- CYP7A1 (cytochrome P450 family 7 subfamily A member 1)
- CYP8B1 (cytochrome P450 family 8 subfamily B member 1)
- F11 (coagulation factor XI)
- F13B (coagulation factor XIII B chain)
- F2 (coagulation factor II, thrombin)
- F9 (coagulation factor IX)
- FETUB (fetuin B)
- FGA (fibrinogen alpha chain)
- FGB (fibrinogen beta chain)
- FGG (fibrinogen gamma chain)
- FGL1 (fibrinogen like 1)
- G6PC1 (glucose-6-phosphatase catalytic subunit 1)
- GC (GC vitamin D binding protein)
- GCKR (glucokinase regulator)
- HAMP (hepcidin antimicrobial peptide)
- HAO1 (hydroxyacid oxidase 1)
- HAO2 (hydroxyacid oxidase 2)
- HRG (histidine rich glycoprotein)
- INHBC (inhibin subunit beta C)
- ITIH1 (inter-alpha-trypsin inhibitor heavy chain 1)
- ITIH2 (inter-alpha-trypsin inhibitor heavy chain 2)
- KLB (klotho beta)
- KNG1 (kininogen 1)
- LIPC (lipase C, hepatic type)
- MBL2 (mannose binding lectin 2)
- NR1I3 (nuclear receptor subfamily 1 group I member 3)
- OR10J6P (olfactory receptor family 10 subfamily J member 6 pseudogene)
- PAH (phenylalanine hydroxylase)
- PGLYRP2 (peptidoglycan recognition protein 2)
- PLA2G12B (phospholipase A2 group XIIB)
- PLG (plasminogen)
- PON1 (paraoxonase 1)
- PRODH2 (proline dehydrogenase 2)
- RTP3 (receptor transporter protein 3)
- SAA4 (serum amyloid A4, constitutive)
- SERPINA10 (serpin family A member 10)
- SERPINA11 (serpin family A member 11)
- SERPINA4 (serpin family A member 4)
- SERPINA6 (serpin family A member 6)
- SERPINA7 (serpin family A member 7)
- SERPINC1 (serpin family C member 1)
- SERPIND1 (serpin family D member 1)
- SLC13A5 (solute carrier family 13 member 5)
- SLC17A1 (solute carrier family 17 member 1)
- SLC17A2 (solute carrier family 17 member 2)
- SLC22A10 (solute carrier family 22 member 10 (gene/pseudogene))
- SLC22A7 (solute carrier family 22 member 7)
- SLC22A9 (solute carrier family 22 member 9)
- SLC25A47 (solute carrier family 25 member 47)
- SLC2A2 (solute carrier family 2 member 2)
- SLCO1B1 (solute carrier organic anion transporter family member 1B1)
- SMLR1 (small leucine rich protein 1)
- SMUG1P1 (single-strand-selective monofunctional uracil-DNA glycosylase 1 pseudogene 1)
- SULT2A1 (sulfotransferase family 2A member 1)
- TAT (tyrosine aminotransferase)
- UGT2B10 (UDP glucuronosyltransferase family 2 member B10)
- UGT2B27P (UDP glucuronosyltransferase family 2 member B27, pseudogene)
- UGT2B4 (UDP glucuronosyltransferase family 2 member B4)
- UPB1 (beta-ureidopropionase 1)
- UROC1 (urocanate hydratase 1)
